Curated Gene Ontology annotations of one organism
Evidence codes: ISS sequence or structural similarity

extracellular region (cellular component, GO:0005576)
- P10836 (Diptericin-A): located in, ISS

Organism: Protophormia terraenovae
